Phenotype: absent amacrine cell
Species: Xenopus laevis
Database: Xenbase phenotype annotations
Description: Absence of amacrine cell.
Identifier: XPO:0125968
Synonyms: missing amacrine cell

Genes whose perturbation gives this phenotype (2):
- gdf6.L (growth differentiation factor 6 L homeolog): morpholino injection PMID:17010201
- gdf6.S (growth differentiation factor 6 S homeolog): morpholino injection PMID:17010201
